Disease: Eye Manifestations
Species: Homo sapiens
Database: DisGeNET, all sources
UMLS: C0015411
Class: Sign or Symptom

Score below 0.1, mostly text-mined (7):
HLA-B, TRPM1, OTX2, SOX2, TTR, NIPBL, BCOR
